# WP314 FAS pathway and Stress induction of HSP regulation

Organism: Homo sapiens
Source: miEAA, miRWalk Pathways mature

microRNAs (125):
- hsa-let-7a-5p
- hsa-let-7b-5p
- hsa-let-7e-5p
- hsa-let-7g-5p
- hsa-miR-1-3p
- hsa-miR-100-5p
- hsa-miR-101-3p
- hsa-miR-101-5p
- hsa-miR-103a-3p
- hsa-miR-106a-5p
- hsa-miR-106b-5p
- hsa-miR-10a-5p
- hsa-miR-122-5p
- hsa-miR-1225-3p
- hsa-miR-1226-5p
- hsa-miR-1229-3p
- hsa-miR-124-3p
- hsa-miR-125a-5p
- hsa-miR-125b-5p
- hsa-miR-128-3p
- hsa-miR-1301-3p
- hsa-miR-130b-3p
- hsa-miR-132-3p
- hsa-miR-133a-3p
- hsa-miR-136-5p
- hsa-miR-138-5p
- hsa-miR-140-3p
- hsa-miR-141-3p
- hsa-miR-143-3p
- hsa-miR-145-5p
- hsa-miR-146a-5p
- hsa-miR-148a-3p
- hsa-miR-149-5p
- hsa-miR-153-3p
- hsa-miR-155-5p
- hsa-miR-15a-5p
- hsa-miR-15b-5p
- hsa-miR-16-5p
- hsa-miR-17-5p
- hsa-miR-181a-5p
- hsa-miR-181b-5p
- hsa-miR-181c-5p
- hsa-miR-181d-5p
- hsa-miR-182-5p
- hsa-miR-18a-3p
- hsa-miR-18a-5p
- hsa-miR-191-5p
- hsa-miR-192-5p
- hsa-miR-193b-3p
- hsa-miR-195-5p
- hsa-miR-196a-5p
- hsa-miR-196b-5p
- hsa-miR-19a-3p
- hsa-miR-19b-1-5p
- hsa-miR-200b-3p
- hsa-miR-200c-3p
- hsa-miR-203a-3p
- hsa-miR-204-5p
- hsa-miR-20a-5p
- hsa-miR-21-5p
- hsa-miR-212-3p
- hsa-miR-214-3p
- hsa-miR-215-5p
- hsa-miR-221-3p
- hsa-miR-222-3p
- hsa-miR-223-3p
- hsa-miR-23b-3p
- hsa-miR-24-2-5p
- hsa-miR-24-3p
- hsa-miR-25-3p
- hsa-miR-26a-5p
- hsa-miR-26b-5p
- hsa-miR-27a-3p
- hsa-miR-296-3p
- hsa-miR-296-5p
- hsa-miR-29a-3p
- hsa-miR-29b-3p
- hsa-miR-29c-3p
- hsa-miR-30a-5p
- hsa-miR-30b-5p
- hsa-miR-30d-5p
- hsa-miR-320a-3p
- hsa-miR-320c
- hsa-miR-324-5p
- hsa-miR-331-3p
- hsa-miR-335-5p
- hsa-miR-339-5p
- hsa-miR-33a-5p
- hsa-miR-340-5p
- hsa-miR-342-3p
- hsa-miR-346
- hsa-miR-34a-5p
- hsa-miR-34b-3p
- hsa-miR-34b-5p
- hsa-miR-34c-5p
- hsa-miR-361-5p
- hsa-miR-365a-3p
- hsa-miR-373-3p
- hsa-miR-375-3p
- hsa-miR-377-3p
- hsa-miR-421
- hsa-miR-423-3p
- hsa-miR-423-5p
- hsa-miR-429
- hsa-miR-449a
- hsa-miR-451a
- hsa-miR-484
- hsa-miR-500a-3p
- hsa-miR-504-5p
- hsa-miR-512-3p
- hsa-miR-615-3p
- hsa-miR-630
- hsa-miR-675-5p
- hsa-miR-7-5p
- hsa-miR-874-3p
- hsa-miR-877-3p
- hsa-miR-877-5p
- hsa-miR-9-5p
- hsa-miR-92a-3p
- hsa-miR-93-3p
- hsa-miR-93-5p
- hsa-miR-935
- hsa-miR-96-5p
- hsa-miR-98-5p
- hsa-miR-99a-5p
